# Cancer stem cell, Brain, Brain cancer

Organism: Homo sapiens
Source: CellMarker 2.0
Tissue: Brain
Condition: Brain cancer

Marker genes (1):
- PROM1 (prominin 1): reported as CD133; experiment (PMID 19816962); review (PMID 22459349)

Papers: Culture and isolation of brain tumor initiating cells. Current protocols in stem cell biology 2009 (PMID 19816962) | Targeting a cornerstone of radiation resistance: cancer stem cell. Cancer letters 2012 (PMID 22459349)
